Compounds and their targets, Probes & Drugs
Organism: Homo sapiens

PD190686: SCN9A (biochemical pActivity 7.06)
PD190951: SCN9A (biochemical pActivity 7.06)
PD191083: SCN9A (biochemical pActivity 7.06)
PD191214: SCN9A (biochemical pActivity 7.06)
PD191324: SCN9A (biochemical pActivity 7.06)
PD190524: SCN9A (biochemical pActivity 7.06; cellular pActivity 7.05); SCN5A (biochemical pActivity 6.21; cellular pActivity 6.17)
PD192058: SCN9A (biochemical pActivity 7.06; cellular pActivity 7.06)
PD190265: SCN9A (biochemical pActivity 7.07)
PD190325: SCN9A (biochemical pActivity 7.07; cellular pActivity 7.07)
PD190965: SCN9A (biochemical pActivity 7.07; cellular pActivity 7.07)
PD192327: SCN9A (biochemical pActivity 7.07; cellular pActivity 7.07)
PD192391: SCN9A (biochemical pActivity 7.07; cellular pActivity 7.07)
PD191322: SCN9A (biochemical pActivity 7.08)
PD192024: SCN9A (biochemical pActivity 7.08)
PD189631: SCN9A (biochemical pActivity 7.08; cellular pActivity 7.08)
PD189858: SCN9A (biochemical pActivity 7.08; cellular pActivity 7.08)
PD191671: SCN9A (biochemical pActivity 7.08; cellular pActivity 7.08)
PD190950: SCN9A (biochemical pActivity 7.09)
PD191213: SCN9A (biochemical pActivity 7.09)
PD188993: SCN9A (biochemical pActivity 7.09; cellular pActivity 7.09)
PD189601: SCN9A (biochemical pActivity 7.09; cellular pActivity 7.09)
PD191653: SCN9A (biochemical pActivity 7.09; cellular pActivity 7.09)
PD189017: SCN9A (biochemical pActivity 7.0; cellular pActivity 7.0)
PD190440: SCN9A (biochemical pActivity 7.0; cellular pActivity 7.0)
PD191514: SCN9A (biochemical pActivity 7.0; cellular pActivity 7.0)
PD191696: SCN9A (biochemical pActivity 7.0; cellular pActivity 7.0)
PD189467: SCN9A (biochemical pActivity 7.1)
PD190574: SCN9A (biochemical pActivity 7.1)
PD191211: SCN9A (biochemical pActivity 7.1)
PD191212: SCN9A (biochemical pActivity 7.1)
PD191320: SCN9A (biochemical pActivity 7.1)
PD191321: SCN9A (biochemical pActivity 7.1)
PD189338: SCN9A (biochemical pActivity 7.11)
PD190579: SCN9A (biochemical pActivity 7.11)
PD191222: SCN9A (biochemical pActivity 7.11)
PD191224: SCN9A (biochemical pActivity 7.11)
PD191437: SCN9A (biochemical pActivity 7.11)
PD191438: SCN9A (biochemical pActivity 7.11)
PD192031: SCN9A (biochemical pActivity 7.11; cellular pActivity 7.11)
PD192111: SCN9A (biochemical pActivity 7.11; cellular pActivity 7.11); SCN5A (biochemical pActivity 6.16; cellular pActivity 6.16)
